Organism: Mus musculus (genes given as human orthologs)
Source: Harmonizome dataset Allen Brain Atlas Adult Mouse Brain Tissue Gene Expression Profiles
Set type: tissue
Association: gene-tissue associations by differential expression of gene across tissues
Measurement: gene expression by in situ hybridization

High expression (952):
ACTR1B, ADAM18, MFAP5, JDP2, SLC25A53, ABCD2, LY6E, CCHCR1, TMEM14A, DCBLD2, GPR160, ATP2B2, HECW2, ROM1, SMTNL1, UTS2R, USP44, RORB, CCNG1, YPEL3, AFAP1L1, IGSF5, BRSK2, RGS4, BRINP1,
POLR3H, BRSK1, CUX2, PCLAF, URB1, DPP8, GPR20, OVOS2P, GSC2, H2BC7, FAM8A1, NETO2, ACIN1, FGA, CASP7, PEX11G, GRK4, LRP1, TXNDC15, SCN1B, GPR158, PPWD1, TMEM215, UNC13A, POLR3A,
CDPF1, IER5L, MYL1, CATSPERZ, STEEP1, KCNH5, DPEP3, OR1I1, BAG5, DENND5B, DHRS9, AKIRIN1, SELENOW, PIK3R5, IRF2BP1, SUGCT, ZP1, HS6ST3, CLDN17, LOC101928761, BBIP1, LASP1, ASB10, MICAL1, KATNAL1,
ROS1, INSIG2, C17orf67, ZIC4, VRK1, CAV2, LOC101928220, TIMM8B, CEACAM19, QTMAN, SUSD3, MAPK10, TMEM86A, RHOBTB2, SPATS2L, MUSTN1, TAF1A, MIMS2, ZFR2, LAMP5, RHPN2, SAFB, FYRD1, MYO18A, CHRND,
MYO9B, JAGN1, TBC1D20, CCR10, STUB1, C7orf25, KLHL20, SPIRE1, UNC50, CREB3L4, DCAF5, R3HDM1, C11orf87, CD72, NDFIP2, NYAP2, TSNAX, ANXA11, GABRA1, TMEM132D, GSTK1, FBXO46, OTUD7B, BANP, KRT77,
ECD, DNTTIP2, ATG4C, USP10, GPBAR1, ACSS3, VPS8, SLAMF6, ZNF830, PPM1L, CRY2, BMP1, CBX6, SLC30A4, ANGEL1, TET3, PRPF39, MAST3, KCNRG, EPB41L2, NQO1, DNASE2B, DSN1, POMGNT2, PADI3,
CCAR2, DLGAP3, TIMM44, XRCC4, SLC4A11, FOXO3, SCN8A, INTS7, ZNF280B, NIBAN1, AHRR, FADD, RHBDF1, RTL1, C1orf210, POP1, ADAMTS8, RNF214, BMAL2, TENT2, CPA5, LACTB, GIMAP6, CD34, WDR33,
RSPH6A, ACAP1, MYH13, BRD7, GCC1, DPP10, PDGFA, ELL, LYSMD4, ARL8B, MLIP, SYTL2, COMMD4, AMD1, EPOP, SPAG5, WEE1, ZC3H14, OR52H1, ACVR1C, PTPN11, CCDC166, SNTG1, AGMAT, TVP23B,
CHMP6, FOXRED2, EXT2, DAPK2, CCNG2, TRPC4AP, KLHDC1, LRP12, FOXN4, PPIF, MAP4K1, CDC26, EED, RAB28, ZAR1, FMO5, LNPK, SEPTIN1, ACP3, FSTL4, SMG7, TAF5L, CNPY4, ALKBH8, LMTK2,
SLC12A9, SPA17, CLEC4F, DUSP26, FANCG, SAMD15, OR11H6, NECTIN3, TRPM8, FNDC10, RIMS1, PDCD10, GCA, RPAP3, JMJD4, IRX6, PSRC1, DLG1, LRRC57, DACT2, MMADHC, DMRT2, ZNF697, ASPSCR1, PDE8B,
SFMBT1, CCDC9, KIAA1549L, XTBD1, CDH12, NUDT14, HMX2, MTA1, INS, MBNL3, SPATA31F1, KCNH7, FAM110D, ARNT, GIMAP8, STAMBP, TBCCD1, CABLES1, GPR21, KALRN, GPA33, CYP3A5, DUT, MUC20, CTPS2,
MXD4, TMOD4, UCHL5, AKAP7, ZFYVE27, SLC12A5, GALNTL5, GRAMD1B, EVC2, MSTN, GIPR, ZNF239, NME6, PPP3R1, BLM, MED10, GRPR, CIT, PAX4, KIAA0319, TMBIM4, DNAJC14, HOXB3, PRKAR1B, APBB1IP,
GMPR2, GAL3ST1, MYADML2, ADD2, TIMM17B, JSRP1, LOC100129361, FNTB, AMBRA1, CMKLR1, LRWD1, UPK1B, LSM6, DYM, CNEP1R1, BORCS6, ZNF281, ADSS2, GSDMA, HABP2, TAF11, PRKAG1, CHMP7, SLC9A4, CCNT1,
DUSP9, WDR83, UVRAG, CRACR2B, DLGAP1, GMEB1, PRR14, RASSF3, STX1A, CENPH, PREX1, PTN, YIPF4, ARL15, GSG1L, WARS2, LARS1, PAK5, HEBP2, PIP5K1C, UCP1, APBA2, KIFBP, CDH26, IGFN1,
SSX2IP, KCNB1, HABP4, ZBED3, MAP9, PRR3, PDZRN3, DGLUCY, ANKRA2, SHANK2, STARD8, HACL2, FBXO27, CAMKK1, APOB, PCK2, MRPL30, SAMD4B, DRP2, NRN1, GNL3, RARS2, UIMC1, HIRA, SLC39A1,
ARPP19, RTN4, TBC1D30, EYA4, ATP1A1, NMT1, CNTN3, PRKCA, POLR3C, PRADC1, TNNT3, FERRY3, IL12A, LRRC56, MCUR1, DNAJC21, KCNS2, RAD18, SLC12A6, BAZ1A, CYRIB, LPCAT3, RBKS, PAK1, LMBRD2,
HPCA, KRT1, RASL11B, CAMTA2, ZNF334, EFHD2, LNX1, L3MBTL3, CYB561A3, ADAM33, UBE2D3, ZMYND8, SETD3, EME1, ARL11, FAM76A, LPCAT4, WASF2, PITPNM2, GAB2, LRRC4C, ZC3H11A, COCH, TRAPPC1, SLITRK5,
OAF, POLR2E, GABRG2, PDC, TCOF1, SERP2, ZNF598, OCRL, AGXT, HAO2, B2M, GTF3C4, PLEKHA4, TMEM247, DTWD1, EFNA1, GDF6, SLC10A2, BTBD8, KIF21B, CEBPD, LACC1, ASCC1, MSRB1, PPP1R12A,
UEVLD, FANCB, CCDC33, FAAH, ACYP1, SLC46A3, C9orf40, BCDIN3D, PRICKLE3, CASP3, SNAI1, UBE2G1, LGI1, SOAT2, ZNF777, CITED2, DDX19A, GRIN2A, KLF5, SSTR5, CLBA1, GUCY1B1, DUSP29, MINDY1, ENTPD5,
TYRP1, CNNM4, ACSM3, BICDL2, MACROD2, ERCC1, EGLN1, SPC24, FPGT, PKMYT1, MRPL40, KRT82, GIPC1, SARS2, TMEM138, EHHADH, RETREG2, NANOS2, API5, PROKR1, VPS72, SINHCAF, TMEM42, FAM167B, SYNPO2L,
SPP2, SPRED1, TMEM117, HIF1AN, CLDN19, THBS4, CLIP2, ZNF436, LYAR, SACK1F, KNSTRN, LTB, THNSL2, SYT12, FCHO1, DNAJC8, IRF2, TSPAN11, SRPK1, ARHGEF25, ARFGAP3, AKAP6, CABP5, CYB561D1, UFL1,
DNAJC28, DCAF12, AK9, HR, CHAC2, POLR1H, PLXND1, CILK1, TNPO2, SLC10A7, CFP, TTI2, ENDOV, ANK3, SFTPA1, CCDC90B, SMOX, CCDC148, KCNN4, INTU, ABHD6, KIF1C, NRAS, TPPP2, IL27,
ROR1, KRT24, RCOR1, MTERF1, HOXA6, HMGCL, KCTD16, DMTN, ACTR6, ACRV1, POP5, ZDHHC8, GPKOW, B3GNT7, ALG3, CIMIP2B, ADRA1D, PPP1R37, RPS27A, EXOC4, BRIP1, GATA6, MID1IP1, CPXCR1, DIAPH3,
RHBDL2, ZFAND3, AP4S1, AGER, DDX54, NAPA, LIMD2, MYOG, RASL12, RALY, ABCB6, TIMM23, ANKS4B, MAT2B, UTP25, TAS2R14, NPM2, EID2, PIBF1, CELA2A, LPP, KLF9, GAPDHS, B3GNT3, TBC1D13,
ZBTB22, ARHGAP32, STARD3, ZBTB26, CHRNA1, IFNE, FIRRM, GLIS1, CEP95, HIPK3, IMMP2L, CAMK2A, PDK1, TMEM17, POLL, RITA1, SLC10A1, PPP4R2, IPO7, RAB5IF, EXTL3, ADAT1, SYNPO, GPR137C, LENG9,
F2RL1, FNDC3A, TMEM240, TMEM131, ATF7, IL23A, SPECC1L, TANC2, FKBP5, TMEM256, BIRC7, LRRC66, DNAAF6, WWC2, P2RX1, HPGDS, PABPN1L, DOLPP1, MAGI3, LUZP2, VASN, MERTK, BKGD, MPIG6B, ZNF282,
PKDREJ, SYN1, CD19, ANKRD27, EMSY, NEIL3, PLCXD2, ZNF169, EEPD1, SERPINI2, NSD1, ARHGEF9, TRIM45, TBC1D7, F7, TLCD3A, MRAS, PPP1R3F, PER1, LOC100129924, DUSP22, LARS2, RNF146, TUB, FAM133B,
LYRM1, ALAS2, GAPVD1, MIEF1, PAMR1, ZBTB34, UTP4, SLC35G6, CTRB2, RXRG, SAPCD2, SNAP25, NDUFS4, LRRC32, RASAL2, POLR3D, R3HDM4, SLC25A23, INSM2, SEL1L3, LRRC43, PCDH20, CACNB3, BCL2L11, EXTL1,
SNAI2, OR10S1, RXYLT1, GARRE1, YJU2, SAMD7, DNAJB5, MIB1, ZNF316, EXD2, SKIC2, DCTPP1, WDR45B, BTBD10, THAP11, DRC4, TMTC1, ZNF710, HESX1, CEP55, LTO1, CEP20, GOLGA7B, TSLIG1, UBL4A,
SLITRK4, TNRC18, C1QTNF4, GGT6, SIKE1, SFRP4, IL13, GTSF1, KCNT2, RGS7BP, AOPEP, FTH1, PRKCI, PCDHGA2, CTU1, LRRC41, NOC4L, RFTN2, ACVR1B, GPATCH2, ADRB1, TTLL11, C3orf70, SLC61A1, PSMB10,
MYOF, E2F2, GBA2, SELENOK, DHX38, OLFM1, SNX5, TIPE2, PCDHB4, ITPA, PRSS16, MTX1, MAPKAPK3, CRACR2A, HERC3, EIF4G3, ERCC6L2, RAB11B, KLHL6, FSTL3, PKNOX2, GFOD1, BHLHE40, DUSP18, GALNT5,
RRAGD, HPS6, METTL25B, LGALS4, ITGAV, ROMO1, TCEAL5, RAB17, UBE2Q1, PUS3, TRMT61A, EIF2AK3, PRX, CIRSR, LRRN4CL, USP7, OR2B11, FBXO45, STK10, NRAP, IFFO1, GIPC2, CLPS, PTPRJ, SUCLG2,
PRSS22, CUEDC1, ALG6, SLC2A13, ABL1, TIGD5, TLX2, SLC26A9, ARHGAP9, PPME1, PHKA2, ANKZF1, ALDH3A2, PTEN, JADE3, HDDC3, STX6, CCDC169, ANKRD26, ZMAT5, ING2, METTL3, LZTS3, ADAMTS9, SEMA6B,
CLK3, CCK, SGTB, TMEM273, FCSK, OPN1SW, ITGA2B, ATF1, MALSU1, HOXD13, NYX, SEC14L2, LINGO2, ZDHHC2, NEIL2, PEX16, FAT1, SBDS, NSG2, OPCML, CALB1, MEI1, PIGK, SIDT1, TMEM82,
HELZ, CHAC1, NSMCE4A, TP53RK, SLC9A9, WSB2, NXPH2, CCL5, NPPC, SLC30A7, AVEN, ZNF236, RPE, OLR1, GPAM, PPP6C, GPR143, TAGAP, PDP1, IGSF9B, VMAC, URI1, PROZ, HSD17B14, LALBA,
MYO1B, SIRT7, SLC13A1, KSR1, UNC13B, MAN2A2, PTPRK, GCAT, EDEM2, NAT2, PLOD2, C12orf71, LCN12, TOMM22, AMPD1, CD40, SRL, TG, PPP1R15B, RIGI, PEX11A, GZF1, MAP3K5, IL1RAPL2, MAPK4,
PAIP1, RPS6KA3, TRIM11, ZNF319, SLC5A1, PURB, CASP8, FAM124A, UQCC2, CNTF, PRRX1, VNN1, B3GNT4, MOB1A, BFAR, ELAPOR1, DGKH, FBXW5, NOP2, WDR5, RAB6A, CCL21, FAM167A, HSF2, ARL16,
KLHL42, RTN4R, LARP1, CDK9, FKBP8, ZNF446, GPR34, GAS2L3, AMZ2, SSR4, FCMR, ABLIM1, KPNA6, TSLP, RNF2, RNF138, SQOR, PLA2G4B, MRPL38, TMEM231, SPAG9, NUDT5, NPEPL1, KLC3, RAI1,
KAT14, OLFM2

Low expression (636):
PRDM9, MAGEB1, SLA, RASSF1, CD247, CMTM8, ELOF1, STYXL1, ADCY5, CCDC106, GCH1, SNORC, AXL, SURF4, MTSS1, GNAI3, OSTC, CBX3, FGFR1, DCAF10, ATF3, KRT28, WBP4, TCF7L1, CEP112,
C1QL2, MASP2, CDK1, NTS, ORAI1, CDC42BPG, REPS1, UBE2V1, TMEM106C, S1PR2, ZCRB1, PRMT2, ENTPD2, SMIM3, AXIN1, GEMIN4, AMIGO2, SLC8B1, UCK1, MIEF2, IQCF5, MEIOB, CBX5, ZFPM2, TAF9B,
ODAD4, ZPR1, HTR2C, PLEKHB2, PALM2AKAP2, RBP3, FHL1, PPP2R2B, OR1M1, PIGT, LRRC8A, GALNT17, LRIG1, ARHGAP36, CACYBP, SLC26A5, SLC25A3, ACOXL, ST7, FFAR4, SLAMF7, CD200, EXOSC3, SLC34A1, SBNO2,
PCBD1, VANGL2, LETMD1, FASN, SLC25A22, FADS1, TMEM176A, S100PBP, PTTG1IP, RELB, JARID2, AAMP, RPN1, TROAP, FZD8, RSBN1L, CCDC127, STX16, SLC9A8, RPS7, BCS1L, IFNGR2, STX2, RNF216, FSTL1,
TBXAS1, USO1, MSI1, AKNA, IRF7, ZAN, SYAP1, ELMO1, KPNA4, TKTL1, HDGF, TLE2, RARRES2, ARRDC1, GORASP2, TIMP1, UPK3BL1, PGF, PRNP, CTNNB1, PPP4C, TRIM9, WBP1, POLR2M, TSR2,
PPP2R5D, RIT2, RPS24, TCL1A, MS4A3, ODF2L, PCDHB16, LONP2, HAUS4, SLC25A5, KCNE3, GRK2, GRM1, GABARAP, CSNK1G2, THSD7B, CD164, HSD3B7, SLCO3A1, SLC44A4, PAPOLB, BLCAP, SERPINF1, NAA80, ERLIN2,
S100A16, CENPF, IMPG2, PCSK6, ANKRD10, TMUB1, MUM1, CD320, POLR2B, SCAND1, TMEM184B, MT-ND3, ALDH1L1, UFC1, GPR37, C19orf53, NDRG2, RPL12, NT5C3A, SLC4A9, PDE9A, NBR1, SLC12A3, CTRL, EIF4A3,
TMEM14C, DKK1, GCLC, RBM47, RAB22A, VIL1, PLEKHA1, ATN1, TYR, JUN, CDK18, RAB34, PRKAG3, H3C8, METTL21A, KCNQ1, SLC5A3, GNGT1, NHP2, NFYC, MFSD6L, TPPP3, COQ7, ZDHHC22, CTSS,
MACROD1, FCGRT, EFEMP2, GPC4, SLC51A, IGFBP3, HLA-DQA1, CD81, MKRN2OS, WDFY3, KLK14, FIBP, ADGRE5, CCL19, MED8, FASTKD3, CCDC85A, MBD4, UBE3A, WSB1, MOGAT2, ECH1, EML6, RAB13, RBM27,
NGDN, APOA2, TMPRSS6, NOP9, CELA1, MAPK3, SMPD2, TMEM163, SLC16A4, RTL8C, RASA1, CBLN3, SMS, HOXA5, CHD7, SGPP1, CARHSP1, SC5D, GDF5, CD8B, SLC20A1, LHFPL3, MOB3B, GP1BA, CACUL1,
COL6A2, LDLR, UBN2, KMT2B, GFUS, SFR1, SOD3, VAMP2, GPX7, PUF60, PAIP2B, STBD1, UBE2L3, RBMX2, TGFBR3, DPH2, ETNK1, WDFY1, CDH24, PAPSS1, MRPL32, SLC7A6, BSG, CHST2, NEDD9,
GARS1, NOTCH3, SLC22A8, CPE, NDN, ZFR, DNAJC11, MIMS1, CMPK2, CSK, RPS17, NACA, CLU, SRPRA, RBBP5, OR1J1, WDR5B, TASP1, ABHD4, ZCCHC12, UBALD1, NCAPG2, PRKAR1A, NUDT21, CEP63,
PCBP3, DGAT1, PLSCR4, PALB2, FREY1, LIMK2, GSTO1, NKIRAS2, ASPN, EIF5, AGPAT4, B3GNT8, KIAA1328, TMEM8B, KCTD9, ZBTB49, KIF5B, TARS2, TNFSF14, AARSD1, N4BP2, CACNG5, FOXA2, TPO, SPARC,
HTR2B, FCGR2A, PKIA, ITGA9, DYRK1A, AHCYL2, KRTDAP, TMEM80, VPS16, AQP4, TREX1, PTGDR2, CFAP263, PGM1, YOD1, PRKN, CST11, AGAP1, MAP3K20, LY6G6C, BAMBI, JUP, PRSS35, FBXL4, MARCHF8,
LCN9, FASTKD1, CDC73, GSTP1, USP9X, EMC6, CFD, FLT1, SQLE, ANKMY2, CDKL4, IP6K2, THEM5, CCDC78, ABCC6, FCER1A, TMBIM1, HS6ST2, STAT3, QKI, TARS1, MRPL20, DPYSL3, CTNNAL1, PCYT2,
SEMA7A, TBC1D23, TTK, USP35, RAN, RNASET2, GJA5, SMG9, PRKAA1, HINFP, IL17RC, TNFRSF21, ILF3, NHERF2, CCDC77, JUNB, PTGES3L, MYLK, KCNE4, RAI14, NHSL1, SGPL1, COL12A1, RACK1, LRP1B,
BAIAP3, GPRC5B, KCTD19, SLC25A12, SERPINB1, GPATCH11, LHX5, CLCN7, COL6A1, PABPC4, NRG4, MC4R, MOK, INSIG1, FKBP9, C20orf141, DECR1, OR7A17, CERCAM, FIG4, MORN2, NUP93, SCAMP1, FA2H, LY6G6D,
HCRTR1, BTD, PLIN3, NIPSNAP2, ENDOD1, CDKN2C, CAPN9, ERP29, VAT1L, CKAP2L, CMKLR2, TSN, SLC25A41, FABP12, S100A3, MSS51, NMRAL1, UBE2J1, SNRK, G3BP1, PBX3, AAMDC, MTNAP1, BCL6, NRSN2,
FDPS, DPYSL5, BEX1, STEAP3, PCP4, CFAP161, SCARB1, DLX5, BTF3L4, CDKN1A, GYS1, ATP6V0B, CLDND2, RPL10, MAPRE3, CLN3, BRS3, BANF1, SHISAL1, SYTL3, RPL4, TTLL12, FOXP4, BRMS1L, CACNB2,
CACNA1C, MZT2A, CRABP2, PRKAB1, GNG11, ACOT8, FAP, PIK3R3, PICALM, PADI2, SPMAP2L, PLD2, TRAPPC5, EPPIN-WFDC6, HOXA10, EIF3K, ABCB10, POFUT2, DNMT3B, CORO1C, NDUFS3, FBXW10, TFAP2E, CYP20A1, RNF170,
UCKL1, ZFX, ITSN1, RUBCNL, HDAC11, TRIM56, GFRA1, SLC38A1, UPF1, AFP, FRS2, FCHSD2, GNAI2, EVI2A, XPR1, KRTAP13-2, MICALL2, VPS26B, RTTN, RPN2, SPTLC1, REEP4, NIT2, COTL1, KLK10,
EIF3F, MIA2, TMEM140, MYCBPAP, TAF15, CARD19, TLE5, ATP5F1A, BCAT1, MYOC, WSCD1, DCN, ERLIN1, YTHDF2, SEMA6D, NAB2, CMBL, SNX4, FRRS1, RFTN1, DIP2A, BICRA, HADH, GUF1, OR6S1,
KCNG1, ID4, ID3, CCL24, PAK2, TMEM185B, CD300A, WNT2B, ZBTB7A, ATP5PO, CCDC171, TJP3, EPHB1, HIGD1A, RCN2, KHK, KCNJ16, ENKUR, RASGRF1, ABHD5, VASH2, AAAS, TMEM63A, KCNH8, ANAPC11,
CXorf65, MRPS7, TOMM70, ITIH5, SASH1, GSX1, CCT5, BBS5, CYP2J2, FBXL13, D2HGDH, CISD1, LMAN2L, ANO6, APEH, RPRD1A, PHPT1, ZNG1A, LANCL1, SOX15, PRRX2, NLRC5, CLIC4, PRR5L, PLAAT3,
ARMCX6, PSMD1, RRAD, SCG2, UAP1, PKNOX1, MRPL1, FNDC7, CHD6, SPON2, ARL6IP1, ALS2CL, CELF4, CTSV, ATRAID, COPG2, PACS2, AMPD3, SRGAP1, SMIM14, DAAM2, SAV1, CDHR1, PACRGL, KLHL34,
PWP1, ABAT, ANXA4, ARL2BP, ABCD4, RWDD2A, AP2M1, TRNT1, HDAC5, UBR4, KRT5

Set: Primary somatosensory area, barrel field, layer 4
